Organism: Homo sapiens
Source: Harmonizome dataset CCLE Cell Line Gene Mutation Profiles
Set type: cell line
Association: gene-cell line associations by mutation of gene in cell line
Measurement: gene mutation by hybrid capture sequencing

Genes (63):
- AAK1 (AP2 associated kinase 1)
- ADAM17 (ADAM metallopeptidase domain 17)
- ADAM28 (ADAM metallopeptidase domain 28)
- ADGRG4 (adhesion G protein-coupled receptor G4)
- AKAP12 (A-kinase anchoring protein 12)
- AKAP9 (A-kinase anchoring protein 9)
- ASPH (aspartate beta-hydroxylase)
- CAMK2A (calcium/calmodulin dependent protein kinase II alpha)
- CDK11B (cyclin dependent kinase 11B)
- CDK20 (cyclin dependent kinase 20)
- CEP43 (centrosomal protein 43)
- CTBP2 (C-terminal binding protein 2)
- CUBN (cubilin)
- CYP1B1 (cytochrome P450 family 1 subfamily B member 1)
- DACH1 (dachshund family transcription factor 1)
- DYRK1A (dual specificity tyrosine phosphorylation regulated kinase 1A)
- EDN1 (endothelin 1)
- EP300 (EP300 lysine acetyltransferase)
- EXT2 (exostosin glycosyltransferase 2)
- FLNA (filamin A)
- FN1 (fibronectin 1)
- GLI2 (GLI family zinc finger 2)
- GRIA3 (glutamate ionotropic receptor AMPA type subunit 3)
- HIF1A (hypoxia inducible factor 1 subunit alpha)
- IDH1 (isocitrate dehydrogenase (NADP(+)) 1)
- ILK (integrin linked kinase)
- INSRR (insulin receptor related receptor)
- KALRN (kalirin RhoGEF kinase)
- KAT6A (lysine acetyltransferase 6A)
- KAT6B (lysine acetyltransferase 6B)
- KLK7 (kallikrein related peptidase 7)
- KSR1 (kinase suppressor of ras 1)
- LRP1 (LDL receptor related protein 1)
- MAML3 (mastermind like transcriptional coactivator 3)
- MAP2K1 (mitogen-activated protein kinase kinase 1)
- MAP3K1 (mitogen-activated protein kinase kinase kinase 1)
- MAP3K14 (mitogen-activated protein kinase kinase kinase 14)
- MAP3K20 (mitogen-activated protein kinase kinase kinase 20)
- MAPK14 (mitogen-activated protein kinase 14)
- MCM3AP-AS1 (MCM3AP antisense RNA 1)
- MECOM (MDS1 and EVI1 complex locus)
- MIEN1 (migration and invasion enhancer 1)
- NCAM1 (neural cell adhesion molecule 1)
- NEDD9 (neural precursor cell expressed, developmentally down-regulated 9)
- NEK3 (NIMA related kinase 3)
- NPR1 (natriuretic peptide receptor 1)
- NR1H2 (nuclear receptor subfamily 1 group H member 2)
- PAX3 (paired box 3)
- PGR (progesterone receptor)
- PIK3C2G (phosphatidylinositol-4-phosphate 3-kinase catalytic subunit type 2 gamma)
- PRDM16 (PR/SET domain 16)
- PRKD2 (protein kinase D2)
- PTEN (phosphatase and tensin homolog)
- RBPJ (recombination signal binding protein for immunoglobulin kappa J region)
- RECQL4 (RecQ like helicase 4)
- RIPK3 (receptor interacting serine/threonine kinase 3)
- STK31 (serine/threonine kinase 31)
- TEC (tec protein tyrosine kinase)
- TENM1 (teneurin transmembrane protein 1)
- TOP2B (DNA topoisomerase II beta)
- TRPS1 (transcriptional repressor GATA binding 1)
- TTN (titin)
- VEGFC (vascular endothelial growth factor C)

Gene list: HS737T
disease: giant cell sarcoma (Cell Line Ontology, CLO_0004083)
